Organism: Homo sapiens
Source: Enrichr library BioPlex 2017
Set type: proteins that physically interact with the named protein or belong to its complex
Resource: http://bioplex.hms.harvard.edu/

Genes (19):
- FADS1 (fatty acid desaturase 1)
- GAPDH (glyceraldehyde-3-phosphate dehydrogenase)
- GET3 (guided entry of tail-anchored proteins factor 3, ATPase)
- GLTP (glycolipid transfer protein)
- GLUL (glutamate-ammonia ligase)
- HACL1 (2-hydroxyacyl-CoA lyase 1)
- HAO2 (hydroxyacid oxidase 2)
- HK1 (hexokinase 1)
- HPD (4-hydroxyphenylpyruvate dioxygenase)
- KCTD3 (potassium channel tetramerization domain containing 3)
- MAT1A (methionine adenosyltransferase 1A)
- NSFL1C (NSFL1 cofactor)
- SERPINB2 (serpin family B member 2)
- SHKBP1 (SH3KBP1 binding protein 1)
- TIMCC (TIM double twin CX3C motif chaperone)
- UBXN2A (UBX domain protein 2A)
- UBXN2B (UBX domain protein 2B)
- UBXN6 (UBX domain protein 6)
- VCP (valosin containing protein)

Gene set: ASPSCR1
